Organism: Homo sapiens
Source: GenCC gene-disease validity submissions

Genes (1):
- SPTBN2 (spectrin beta, non-erythrocytic 2): definitive (autosomal dominant, ClinGen) PMID:9826670 PMID:16429157; strong (autosomal dominant, Illumina) PMID:16429157 PMID:20368622; strong (autosomal dominant, Labcorp Genetics (formerly Invitae)) PMID:16429157 PMID:20368622; supportive (autosomal dominant, Orphanet) PMID:20301317; 2 more

Disease: spinocerebellar ataxia type 5
Identifier: MONDO:0010848
